Gene set: PMC4070589-NIHMS573166-supplement-1.pdf-16-CHEK2 CHEK2
Species: Homo sapiens
Database: Enrichr library Rummagene kinases
Study: PMC4070589
Set type: gene sets mined from supplementary tables of open-access papers
Resource: https://rummagene.com/

Genes (49):
ABI3, ANKRD11, BRINP3, C6, CCDC178, CENPI, CPNE4, CTDSPL2, CTNND1, DDX18, DDX46, DNAH7, DROSHA, EIF3A, F8, FAM234A, HIRIP3, HRH2, KLHL2, LGR6, LRAT, LRP1, LRRC2, MAP3K19, METTL18,
MYCBP2, MYT1L, NELL1, PDE11A, POLR3A, PTPRZ1, RAPGEF5, RENBP, RGS21, RNF213, RTL3, SERPINA10, SF3A1, SH3YL1, SPHKAP, TBC1D4, TEX13B, TOGARAM1, TP53, TP53BP1, TTI1, VPS13D, XRCC5, ZNF182
